microRNA set: macrophage chemotaxis (GO:0048246)
Species: Homo sapiens
Database: miEAA, GO Annotations indirect mature

microRNAs (107):
hsa-miR-6760-5p hsa-miR-6508-3p hsa-miR-186-3p hsa-miR-5089-5p hsa-miR-98-5p hsa-miR-93-5p hsa-miR-4640-5p hsa-miR-373-3p hsa-miR-6845-3p hsa-miR-6873-3p hsa-miR-4775 hsa-miR-17-5p hsa-miR-6736-5p hsa-miR-6886-3p hsa-miR-6779-3p hsa-miR-6506-5p hsa-miR-520d-3p hsa-miR-942-5p hsa-miR-223-3p hsa-miR-6807-5p hsa-miR-6748-5p hsa-miR-4731-5p hsa-miR-6720-5p hsa-miR-6756-5p hsa-miR-192-5p
hsa-miR-215-5p hsa-miR-5193 hsa-miR-155-5p hsa-miR-302c-3p hsa-miR-4726-5p hsa-miR-1262 hsa-miR-125a-5p hsa-miR-26b-5p hsa-miR-4270 hsa-miR-6752-5p hsa-miR-148b-3p hsa-miR-8085 hsa-miR-302a-3p hsa-miR-302d-3p hsa-miR-4723-3p hsa-miR-6754-5p hsa-miR-424-3p hsa-miR-335-5p hsa-miR-518a-5p hsa-miR-6740-3p hsa-miR-520e-3p hsa-miR-1-3p hsa-miR-4768-5p hsa-miR-495-3p hsa-miR-146a-5p
hsa-miR-1281 hsa-miR-7111-3p hsa-miR-3183 hsa-miR-520h hsa-miR-124-3p hsa-miR-526b-3p hsa-miR-6766-5p hsa-miR-4441 hsa-miR-7151-3p hsa-miR-590-3p hsa-miR-6769b-5p hsa-miR-4701-5p hsa-miR-520c-3p hsa-miR-6833-3p hsa-miR-744-5p hsa-miR-7113-5p hsa-miR-106a-5p hsa-miR-660-3p hsa-miR-302e hsa-miR-206 hsa-miR-24-3p hsa-miR-6880-3p hsa-miR-6849-3p hsa-miR-520b-3p hsa-miR-6512-3p
hsa-miR-4735-5p hsa-miR-519d-3p hsa-miR-6769b-3p hsa-miR-20b-5p hsa-miR-520a-3p hsa-miR-372-3p hsa-miR-5589-5p hsa-miR-4651 hsa-miR-20a-5p hsa-miR-6731-5p hsa-miR-106b-5p hsa-miR-512-3p hsa-miR-34a-5p hsa-miR-619-5p hsa-miR-4438 hsa-miR-214-3p hsa-miR-588 hsa-miR-6842-5p hsa-miR-6853-5p hsa-miR-302b-3p hsa-miR-6753-5p hsa-miR-6769a-5p hsa-miR-6732-5p hsa-miR-128-3p hsa-miR-4279
hsa-miR-3190-5p hsa-miR-520g-3p hsa-let-7g-3p hsa-miR-6504-3p hsa-miR-4701-3p hsa-miR-608 hsa-miR-7110-5p
